Hnf4a (hepatocyte nuclear factor 4, alpha) (part 1 of 3)
Rattus norvegicus, TFLink, small- and large-scale evidence

Targets (8877):
Tmem231 Rxylt1 Utp18 Hnrnpr Camlg Steap2 Asmtl Cd36l1 Miso1 Tcf3 Ppip5k1 Atad1 Arhgap17 Tmem41a Rhbdd3 Il1r1 Dhdh Dipk1b Irx2 Snrnp48 Trappc10 Slc25a23 Pxmp4 Hspa1a Fbxo2
Hey2 Phyhd1 Mtmr1 Ttbk1 Cep72 Nr1i3 Eeig2 Ankrd49 Gpat4 Coq6 Arb2a Rfng Trim45 Ubr4 Map4k1 Hmmr Sp6 Nsmce1 Rilpl2 Slc30a7 E2f1 LOC100365958 Mettl26 Usf3 Fzd3
Septin11 Hrg Hspd1 Aplf Rpl27 Psen2 Farsb Med27 Ap3b1 Zc3h8 Ube2k Srsf10 Mycbp2 Samtor Atp6v0b Ring1 Uqcrb Ptrh1 Erich4 Bsg Sclt1 Kndc1 C5h1orf50 Lgals2 Dph6
Zfp513 Cox10 Nup205 Polr3a Zfp668 Manf Lsm14a Crocc Maf1 Rab6a Ascc1 Fubp3 Isl1 Cd164 Phactr4 Fmo3 Abca8a Ppp4c Amn1 Dpp9 Cpne3 Nfya Tfe3 Ppwd1 Krit1
Lipc Dnajc2 Kiaa1671 Acaa1a Suv39h1 Polr2b Opn4 Klhdc9 Hsd17b12 Pld6 C7h8orf33 C5h8orf34 Mtrr Ssh2 Drg1 Ybx1 Susd2 Cib1 Ehmt1 Dner Mrpl1 Llgl2 Cdca8 Ulk2 Pla1a
Fkbp3 Plscr4 Tbc1d7 Aco2 Ctu2 Vps33a Mettl17 Hat1 C1h11orf98 Dact2 Qser1 Atp6v0d1 Rngtt Tarbp2 Ykt6 Dip2a Apeh Rad52 Prss57 Cct6a Tmem214 Akap13 Glis2 Pgam1 Tubgcp5
Crat Med24 Nsdhl Acp1 Pdxk Exosc4 Sbno1 Pam16 Rps4x Fgf1 Rpain Tcn2 Tnfaip8l3 Atrnl1 Esyt1 Fdx1 Epop Nab1 Lratd1 Fundc1 Rap2c Fabp3 Xrn1 Myo7a Supt4h1
Ap1s3 Fank1 Fbxo45 Mrpl4 Ntpcr Pdhb Ccdc124 Cdk7 Rbbp6 Tysnd1 Hp1bp3 Zc3h11a Rad23b Nt5c3b Haus7 Rtf2 Tm6sf2 Dclre1b Chfr Pdzd9 Rpl31 Tubb5 Ercc2 Zfp746 Ppa2
Habp2 En1 Kifc1 Slc29a3 Prkag1 Rab18 Lrp10 Slc9a8 Hsp90ab1 Cdkn1a C1s Dlgap5 Cdhr5 Shroom2 Brd10 Uroc1 Dnajb11 Ddit3 Utp20 Ssbp1 Spryd4 Map1lc3b Mon1b Junb Ttc21b
Ndfip2 Tbc1d22al Wdr82 Vipas39 Steep1 Zmat3 Ager Cd1d1 Meaf6 Lca5 Depdc1 Dennd6a Trim27 LOC362863 Fhip1a Man1a1 Tfap2a Shank2 Zhx1 Lrrc40 Ptgr2 Serpina3n Ubash3b Tbc1d14 C20h6orf136
Kctd1 Ugt2b15 Katnbl1 Fosl2 Dolpp1 Appbp2 Trim44 Adamtsl4 Adtrp Retreg1 Cyyr1 Gtf3c4 Kctd9 Pop1 C1h11orf58 Rab11fip2 Cald1 Eif2s3y Aco1 Nkrf Asap3 Rab11a Jmjd6 Acsl4 Ccdc74a
Nrde2 Dsp Ptpn2 Polk Ttyh3 Lyar Ifi27l2a Tkt Gtf2h1 Ddx42 Stx6 Xk Atp6v1g2 Wdr81 Nav2 Jrkl Sqle Stard13 Cdc27 Taf8 Spns2 Abhd6 Cln3 Thap4 Plaa
Lrp12 Wdr36 Pbrm1 Nrep Igf2 Nop53 Plbd2 Zfp655 B4galt7 Bok Banp Son Slc25a13 Casp2 Lman2l Cdk6 Zfand5 Tbcel Asl Rock1 Fbxw11 Elk4 Bmp1 Gpr157 Stradb
Sh3glb2 Rhov Birc6 Wdr7 Pelp1 Slc2a1 Ckap4 Ndufs2 Rars1 Cabin1 Man2c1 Adcy9 Trip13 Mrpl18 Cyp3a23-3a1 Zyx Fdps Rwdd1 Fam32a Ccdc85a Pik3cb Stxbp5 Trappc14 Ccdc30 Shld2
Runx1 Gabarap Cd82 Gatad1 Zbtb43 RT1-CE5 Nudt5 Inip Ttll3 Hmbs Pak4 Eif2a Myadm Borcs5 Slc22a8 Ppp1r12b Armc5 Aldh1a2 Bcap31 Mtx2 Acy1 F2 Wac Pelo Ncbp3
Osbpl1a Gin1 Dars1 Styxl1 Slc48a1 Tfap2c Slco1a1 Spout1 Mta2 Knstrn Nnmt Hspa4 Elp2 Ilk Ccnc Anapc2 Swt1 Eeig1 Mex3c Timm17a Adhfe1 Ebag9 Zdhhc20 Smad7 Itga5
Timd2 Cdk1 Prdx4 Rbmx Ugt2a3 Zfp772 Urb1 Zfp444 Eif3c Atrx Mgst1 Gna14 Tmem144 Tfcp2l1 Vrk3 Creld1 Casz1 Cep350 P3h1 Smim13 Map3k7cl Asb7 Borcs8 Ppp3r1 Slc16a11
Apaf1 Cd44 Ptprb Med12 C2cd5 Fzd7 Zfp319 Nol10 Rnf13 Stk11ip Smg5 Rnaseh2a Ftsj1 Napg Epg5 Cpsf1 Slc13a2 Cep120 Xpot Parn Tusc3 Izumo4 Cxcl12 Zfp536 Mon2
Fmo4 Etv6 Stk38 C5ar2 Rab32 Slc45a3 Tsen54 Arl6 Dpysl2 Vezt Adam4 Hs3st1 Dmac2l Plk4 Rwdd2a Atp5f1a Ccdc141 Mpst Syt11 Hes6 Acot3 Twsg1 Lyrm2 Rbfa Cyp39a1
Cabyr Nmnat3 Kiaa0586 Eef2 Ptger3 Lonrf1 Ergic3 Recql Spns1 Siglecl1 Smim12 Whamm Spata1 Ldhb Mesd Tnip2 Rrp9 Limk1 Hcfc1 Zkscan3 Med16 Atf6 Rdh13 Arhgap29 Gpam
Kmo Nipsnap3b Enpp6 Hoxb7 Ap2m1 Zfp423 Acly Hnrnpd Dctn6 Gck Mtfr1l Cyp2c55 Rad23a Wdr20 Atp5mf Ccnd3 Morc3 Fbxo5 Actr10 Ptcd2 Pde8a Tcp11l2 Recql5 Itpk1 Abcd1
Ppp4r3b Gtf2a1 Tbc1d9 Guf1 Cisd1 Tmem70 Pld3 Rpa1 G4 Chchd3 Dagla Taar7g Bacc1 Defb1 Selenoh Znrd2 Vps37a Lrrc42 Slc3a2 Pik3c2g Zbtb20 Ebf2 Apoo Hist1h2bo Pard3
Nphp1 Sf3b2 Donson Zfp110 Actr3 Chd1l Ppm1k Tmem69 Bhlhe41 Cdc50a Snapin Poc1b Oxr1 Sgsm2 Naprt Prss8 Dram1 Tfip11 Dlg5 Rps5 Phkg1 Slc71a2 Snrpd1 Cep85 Sbspon
Crbn Zpbp2 Atp6v1e1 Pagr1 Kcnk2 H2bc12 Haspin Krt8 Yod1 Foxj2 Cdc16 Ak6 Fgfr2 Ptgr1 Abcf3 Dxo Smagp Rtn4ip1 B4galt3 Pisd Phtf1 Sin3b Garre1 Plekha1 Me2
Rab29 Slc6a9 Fnbp4 Prodh1 Setdb1 Lin28b Fst Kazald1 Ccdc107 Ttc23 Sp4 Ppig Abcd3 Dusp19 Tmem216 Ttc9c Azin1 Tmem201 Unc13b Cpn2 Denr Iyd Rbm22 Ric3 Irs2
Ndufaf2 Vcpip1 Bclaf3 Msrb2 Cnn3 Slc12a6 Nek1 Mapkap1 Lancl1 Cluh Ska3 Rhbdl1 Atg16l1 Slc20a2 Shisal2a Polrmt Tpx2 Arf5 Mst1r Tigd5 Use1 Cib2 Mif4gd Cebpd S100a13
Rgma Ttc28 Esd Ddx19a Lipa Septin5 Rnf111 Ccdc167 Alg11 Nsmf Tmem184c Mcu Gdnf Coasy Ahcyl1 Ethe1 Ltbp4 Ubiad1 Sytl3 Lsm7 Fign Pdcd4 Glb1l Rfx3 Lefty1
Slc25a33 Gstp3 Rpl29 Mplkip Ercc6l Acat2 Cdc123 Brd1 Cep85l Eif2ak3 Cks1b Cox5a Zc2hc1c Myo7b Glrx3 Ppp1r15a Limch1 Prex2 Zbtb9 Igf1r Tsc2 Ptar1 Tpr Smim26 Spata7
Zc3h12a Wiz Apbb3 Cox6c Rexo1 Bora Naa20 Sh3pxd2a Slc7a6os Pnmt C1qtnf3 Fkbpl Tmem237 Cog2 Bbs4 Sh3glb1 Klf3 Rdx Gata3 Cd24 Myorg Mterf3 Rcan3 Nags Ttc5
Gata2 Ica1 Polr3b Prkar1a Lrrc14 Sit1 Extl1 St3gal1 Otud1 Elac2 Eif4enif1 Primpol Txnl1 Cfdp1 Zfp330 Plrg1 Zmym1 Nek8 Harbi1 Dynll2 Pld1 Clpb Tmem82 Cdk5rap3 Csk
Ccdc50 Smap1 Sirt7 Vasn Nprl3 Polr1e Creb3l3 Ttll6 Exosc9 Ccdc14 Sp3 Psmg3 Ppp2r3b Ppp1ca Bri3bp Pnpo Nherf2 Zbtb6 Tollip Kmt2b Ube2q1 Phf8 Cfh Prlr Fam220a
Eef1akmt4 Becn1 Rac1 Ice1 Ugt2b Leng1 Rragc Rhbg Ptk2 Nacc2 Gins2 Ccnb1 Ap1s1 Wbp2 Fbxl12 Scrn2 Acsm2 Smad4 Cfap210 Cxcl16 Tmed4 Rsf1 Gata4 Fbln1 P2rx5
Cyp2d2 Gpt Ptp4a1 Nabp2 Prkacb Kalrn Pick1 Cacna1d Cutal Yipf6 Zfp518a Cfhr2l1 Cacfd1 Kbtbd2 Slc7a11 Pcdhga6 Il17ra Casp3 Pcbp4 Mrpl34 Npm1 Gosr2 Uba1 Mtap Phlpp1
Taf3 Prkd3 Nudt9 Bptf Arl5a Thg1l RT1-CE3 Rab5a Arel1 Nek6 Cyp4f40 Hao1 Abracl H2az2 Dcp1a Smu1 Spc25 Cul1 Zfp638 Ogfod3 Hsf2 Zc3h7b Rida Lrrc46 Rps11
Zfpl RT1-Db1 Mab21l3 Crnkl1 Plxdc1 Stx11 Tmem171 Masp1 Mob1a Dusp22 Ninj2 Lamb1 Lpar1 Rab23 Sox2 Mfhas1 Pth1r Hic2 Abcd2 Anpep Arfip2 Wwp2 Sh3bp5 Fubp1 Nedd8
Ccdc117 Cnot6l Ubl5 Zdhhc16 Cwc27 Cdkn1c Prpsap1 Ttll1 Ddit4l Plcd3 Tnfaip8 Klc4 Ms4a18 Acox3 Phkb Dmac1 Ext2 Ifrd1 Bud31 Mxd4 Rgs9 Tor1aip2 Rif1 Trim31 Slc35e3
Emc6 Rpl28 Med15 Cdk9 Larp1 Unkl Zdhhc1 Sdhaf3 Prtfdc1 Zfp326 Sp8 Itga8 Taf5l1 Tbc1d19 Slc39a1 Edar Ebf3 Epcam Timm10b Pfdn4 Ankrd16 Kansl3 C12h12orf43 Brpf1 Elf3
Ppard Eif2b1 Sumf1 LOC501233 Iars2 Pak1ip1 Hspa13 Qrsl1 Ptk2b Daxx Cdk16 Rabgap1l Syn2 Neurl3 Hist1h2ac Hmga1 Psd4 Erp44 Cox6a1 Necab2 Gadd45b Dynlrb2 Crcp Ramac Fuz
Ltbp3 Rgl2 Slc13a5 Elp1 Dffa Tnpo3 Gnai2 Cd46 Mtrf1l Adi1 Tnfrsf12a Cast Ush1c Bet1 Vps13c Atg4d Ccdc32 Qrfpr Bpnt1 Rassf6 Alkbh4 Trip10 Bltp3a Alg5 Sec23ip
Coq9 Ndufb8 Ddx3x Eif4ebp3 Stkld1 Cbx3 Erp29 Tgfa Stard3 Fan1 Katnip Rpl13a Lcmt1 Wif1 Tfpt Ppm1b Palb2 Ylpm1 Rpusd1 Vax2 Scarb1 Micos13 Stx7 Vrk1 Ppm1d
Txnip Topaz1 Got1 Ralgapa2 LOC500877 Suco Fabp7 Zdhhc24 Nfkbid Gpatch11 Ttk Myb Klhdc10 Slc39a12 Mfap1a Stt3b Slc47a1 Ndufs4 Pithd1 Crh Prps1 Lgr6 Disp2 Asap1 Col4a1
Tyw2 Usb1 Noct Hnrnpf Unc45a Rsbn1 Mcat Ewsr1 Mkrn2 Fbxw17 Fdxacb1 Tmco4 Pank1 Slc38a3 Cdca3 Adprs Mrpl54 Wee1 Stxbp4 Gsk3a Chpt1 Angel1 Tnfaip8l1 Ubxn4 Poc5
Ntmt1 Wdr74 Prkci Rps25 Scyl1 Arhgap35 Nphs1 Coq4 Boc Plekhs1 Coq5 Clcn5 Aspm Psmd13 Zc3h14 Ints15 Agpat1 Btbd1 Chmp7 Lmx1b Uhrf2 Slc25a27 Tec Washc2c Cyp4a8
Ydjc Dgcr8 Cstf2t Mlxip Rpf1 Lims1 Mak16 Taf12 Pex10 Cdh16 Zkscan5 Fastkd3 Anapc16 Zfyve16 Zfp451 Etfdh Clec4a3 Dnpep Rps6ka4 Coq7 Agt Pofut2 Zbtb16 Klf10 Atf5
Syne3 Rhoc Blzf1 Pja1 Mcm7 Sh3yl1 Tmx1 Slc5a2 Parva Tbccd1 Hcn3 Adamts9 Lpar6 Ces1d Icoslg Fhl1 Atxn7l3 Rpl26 Foxn2 Cited4 Naa40 Sds Snip1 Irf4 Dhcr24
Adss2 Gkap1 Clptm1 Tmem219 Gstz1 Fbxl21 Akirin2 Sult2b1 Mxd3 Uhrf1 B3gnt2 Naa60 Rev3l Tmem37 Baiap2 Plscr3 Chkb Bin3 Rps6ka3 Mtf2 Cfap99 Lysmd2 Duoxa1 Khnyn Ifrd2
Ptpa Flywch1 Gle1 Mob1b Foxg1 Ets1 Cog4 Stau1 Lars2 Gpr3 Cdhr2 Ric8b Fbxo42 Tspan14 Agfg1 Ppp1cc Zfp438 Pcnx3 Cyp46a1 Slc25a34 Adam9 Ccnt1 Slco4a1 Creb3l2 Ergic2
Ppic Ccdc12 Slx1b Pgpep1 Prtg RT1-CE4 Itm2c Psph Ppox Ube2l3 Txndc11 Tmem62 Mylk2 Zfp496 Ccdc90b Cbs Ppp1r9b Cox11 Avpi1 Nmi Serpinb1a Gtpbp10 Ezh2 Tbc1d2 Cks2
Grwd1 Chd3 Acyp1 Bdp1 Serf2 Npc1 Ccdc25 Dnm2 E2f8 Lonp2 Osgin2 Mrps16 Rela Nsrp1 Ppl Eepd1 Fgf22 Sik3 Fbxl8 Nol4l Ccdc59 Cemip2 LOC499584 Hnrnpk Zscan20
Med6 Hspa12a Sumo4 Srrd Castor2 Cmc1 Pck1 Kif1b Ndufb3 C10h17orf75 Nubp1 Hsd3b5 Tia1 Eid1 Shc1 Slfn2 Nol11 Ptma Itih1 Diaph3 Stard3nl Rnf187 Pfkfb2 Vps53 Lrrc56
Zfp251 Nbeal2 Dus4l Mcrs1 Chmp5 Amotl2 Fancl Ces2h Tmie Zfp35 Marveld2 Kdm4d Cdh15 Ankrd13d Trmt10a Nr5a2 Deaf1 Tmem60 Bhlha15 Tedc2 Marveld1 Tmco1 Immt Usp22 Dgkq
F11r Ercc5 Dnajc22 Mfge8 F3 Fkbp14 Klf14 Tufm Ndufa5 Rpl22-ps2 Ap4m1 Ckap2l Barx2 Chd2 Ppp6r3 Hoxd8 Rprd1a Upb1 Aldh1a1 Rars2 Usp20 Mgat4a Rsl1 Foxred2 Usp24
Timm21 Rgp1 Cnot1 Tsc22d1 Ankra2 Sdsl Fbxo33 Pnrc1 Suz12 Acot2 Tnfrsf21 Folr1 Smc3 Ypel3 Glo1 Crtac1 Ccnq Armc1 Sppl2b Trim46 Sema3b Ggps1 Gys2 Dhrs3 Proser2
Wdr59 Lurap1l Pusl1 Smpd3 Kdm5b Trmt6 Tars1 Sod1 Nudt12 Socs3 Hyal3 Lsr Akr1c3 Abitram Ero1a Nucb1 LOC100360095 Rrm2b Serpind1 Zfp819 Tas1r2 Mcts1 Igfals Mrpl28 Pid1
Spata13 Gtf3c1 Csrnp1 Qsox1 Aff1 Pym1 Rbm7 Tmprss6 Ppp2r5a Api5 Spice1 Cyb561d2 Clcc1 Apba3 Zfp608 Rbm15 Urah Ppp2r3c Thbs1 Kif15 Lfng C1r Tor4a Myo5b Iffo1
Aen Gon7 Trip12 Rsad2 Vps4b Ngdn Zc3h12c Eps15 Gemin7 Nt5dc3 Mkrn1 Rtca Hhipl1 Zfp384 Arnt Net1 Snap91 B3gat3 Vamp8 Ints3 Afg2a Kiz Sts Bdh2 Lmntd2
Borcs7 Ndor1 C4h2orf42 Uxt Amotl1 Hook1 Qars1 Tf Ythdf1 Rimoc1 Hoxc10 Frmd4b Me3 Zfpm1 Pah Tmem198 Klhl29 Actrt3 Fam43a Ears2 Plekhb2 Stn1 Ghitm Zfp367 Fdxr
Klhl7 Gng5 Dnajb5 Serpini1 Tmem161b Htt Adgra3 Pole Gatm Arrb1 Rusf1 Cyp2e1 Scmh1 Ugt1a1 Ccdc163 Cnksr3 Pigk Prag1 Pax2 Fam117b Hikeshi Syt14 Btn2a2 Gsta5 Pam
Prkcz Oma1 Zfp954 Cnnm3 Bcl2 Zfp180 Dao Vegfa Med29 Rabl2 Nxt1 Mon1a Mex3b Snrk Bckdha Fzd5 Trpv4 Slc35c2 Sirt2 Rab8a Bccip Plaat3 LOC100363193 Dynlt4 Cyth2
Abhd17a Naif1 Tsn Mmgt1 Igkv2-112l2 Dusp8 Nagpa Rnf11 Tbc1d12 Ddb1 Slc35e1 Slc38a7 Slc17a3 Fkbp1b Sap130 Cuedc2 Tp53inp2 Irak2 Nucks1 Prpf39 Sfta2 Catsperz Psma2 Eif5 Virma
Nherf1 Ugdh Slc39a13 Dnph1 Dab1 Ttll9 Sigirr Ssmem1 Osr2 Llgl1 Il4r Tmem107 Pmaip1 Pla2g15 Slc25a26 Faap20 Rhbdd1 Msl1 Lmln Tra2a Rock2 Mapk8ip2 H2bc21 Mettl5 Zfp707l1
Fbxo8 Zfp709 Cisd3 Oplah Brca2 Arl14ep Cdkn3 Mmp17 Dffb Ctsz Hand1 Chek1 Bcat1 Slx4 Cpne8 Keap1 Zfp61 Sigmar1 Rprd2 Atpaf2 Ndufa11 Mier2 Dlat Mzt1 Fcgr2b
Crhr2 Hpdl Rhob Slc23a3 Prr11 Inpp4a Vangl2 Lamp2 Csgalnact2 Mrpl42 Gosr1 Cyp2d5 Plekhm1 Slc25a16 Map3k21 Pitx3 Sprtn Cfap96 Nfib Itgb1 Taf1d Rpap1 Micu2 Ift20 Ppp3ca
Rasgrf1 Fez2 Mlph Pan2 Etv5 Nop14 Cilk1 Smim29 Vps26c Fabp12 Ppp1r3b Hapstr2 Gcdh Pyroxd2 Mettl14 Nostrin Tm2d2 Ttc1 Suclg2 Zfp236 Mims2 Atg10 Frg1 Efna4 Slc47a2
Tbc1d17 Cops4 Dnaja2 Ints14 Abcb11 Hspa4l Cecr2 Mrps28 Nudcd2 Sntb2 Gnai3 Pfas Myom1 Gsta3 Ambp Ficd Ugt2b1 Picalm Pex11g Dazap1 Usp3 Trim35 Pcsk6 Airim Bicdl1
Sugp1 Slc25a38 Get4 Vill Trnt1 Usp31 Letmd1 R3hdm1 Ash2l Entpd2 Ddx6 Psat1 Fcho2 Ube2s Hsd11b1 Tjp3 Zkscan7 Tyw1 Ddx31 Srpk2 Chmp2b Bub3 Rab11fip3 Arl5b Smn1
Arpc1b Moap1 Naa38 Pdhx Sack1f Ndufa2 Nufip2 Ppp1r12a Lmbrd2 Plec Rcn3 Mab21l4 Slc12a7 Hoga1 Snrnp200 Lgi2 Sox5 Sdhc Polr1a C7h22orf23 Tmem170b Trabd Chp1 Golt1b Alkbh5
Kif23 Cobll1 Pnkd Map3k8 Mrps26 Slc26a2 Usp53 Cldn15 Tomm70 Angptl8 Mybl2 Kat8 Mrps24 Tuba4a Eif3k Rbm5 Mcf2l Shisa3 Fhip2a Acad11 Cdk19 Cubn Commd8 Pafah1b3 Srxn1
Rb1cc1 Ints13 Atp10d Ppil4 Angptl3 Diaph1 Nisch Tmem114 Fads2 LOC100362981 Pcdhgc3 Exog Gon4l Cpa2 Mcm3ap Pkig Maff Foxp2 Zfp574 Myh10 Krt7 Pip4p2 Sgms1 Gas2l1 Mbnl2
Btbd10 Slc25a24 Ihh Qpctl Adat1 Dync2h1 Mt2 Cep57 Hnmt Ppil3 Dnajb9 Sde2 Lactb2 3110082J24Rik Rab3ip Brap Cdin1 Tgfbi Usp28 Zfp688 Midn Itgb8 Myo1d Gtf3c3 Ogt
C14h5orf52 Chsy1 Cgas Sfr1 Ap1m1 Metrnl Rangap1 Psmd4 Emx2 Scfd2 Rhoq Tbl3 Dpy19l4 Hrct1 Abtb3 Zfand2a Slc61a1 Zfp282 Bbs9 Tjap1 Ppp5c Chm Rara Hgd Rab11fip5
Rpa3 Mbd2 Pkmyt1 Mvb12a Tbc1d25 Ttc39c Tamm41 Slc5a10 Marveld3 Slc39a8 Pigs Aars2 Exosc6 Samd4b Med18 Prickle3 Nek4 Wdr24 Strn Ippk Kdm3a Glt8d1 Tor3a Hdac11 Pfdn1
C8h15orf61 Slc22a12 B3galt6 Ldlrap1 Hexim2 Mtr Afg3l2 Dnali1 Calr Zfp36 Lgmn Asic5 Zfp207 Ids Chka Msl3 Arl2bp Hmx1 Pkn2 Slc28a1 Tmprss2 Smtn Eif1ax Hpx Hspa8
Stard6 Ccdc86 Pdk2 Drg2 Ntaq1 Dnajc15 Fsbp Cip2a Entpd4 Gipc1 Kpna3 Fzd9 Cep290 Mtrex Fzr1 Hddc3 Myc Bltp2 Dennd1a Slc43a3 Slc10a5 Mrtfa Kif27 Catsperd Fbxo28
Spty2d1 Marchf7 Col4a3 Mical2 Klf2 Nsun5 Ginm1 Get3 Rnf141 Ccng1 Gls Cyp2c12 Pias4 Vps29 Apoc2 Brme1 Mblac2 Cox16 Rwdd3 Pop4 Klc2 Pogz Mix23 Snn Cacna1h
Yipf5 Cul2 Synj2 Arhgdia Rps4x-ps13 Mzt2 Helq Zfp277 Krt76 Slc5a1 Ddit4 Terb1 Clspn Brms1l Cad Rnf138l1 Ythdf3 Pygm Ckap2 Ddx10 Osbpl9 Mrps21 Zfand4 Dnajc14 Dnah2
Raf1 Tmem86a Gsx2 Clpp Nop9 Odf2l Atxn10 Cox7a2l Chmp3 Cdk13 Pnma1 Exoc4 Slc9a1 Rnf216 Arl2 Nup54 Zdhhc7 Slc35b2 Mrps9 Ttc39b Camk1 Hsd17b8 Elmod2 Syde2 Snx13
Foxd1 Fam151b Trpt1 Maco1 Slc25a46 Nt5m Spidr Tbck Nfil3 Fgl1 Alad Fam241a C5 Rasl10a Cyp4f1 Arpc4 Pard6a Cul7 Tmprss12 Wipi2 Ngrn Serpinf1 Apoa1 Zfyve19 Cbx8
Ankhd1 Lipg Poldip3 Snx6 Pbx1_predicted Akr1c1 Hexd Atxn3 Ift122 Clic1 Plpp3 Dhx38 Dnajc5 Hgfac Tgds Rex1bd Odad3 Gcsh Igsf9 Bms1 Cyp2b2 Hrh3 Dnajc30 Lrrc29 Tk1
Atg101 Hic1 Copg2 Narf Bcl7a Atp5pd Dnajb12 Vamp2 Alkbh8 Amigo2 Tmem205 LOC103691230 Tspyl5 D2hgdh Nfix Rad51 Snx15 Psenen Slc39a5 Ing3 Slco4c1 Prrg2 Mmp19 Rfc4 Siral1
Grpel2 Snai3 Rps17l1 Eny2 Prkx Pvr Ubxn6 Hexb Bin1 Spop Mrps18a Slc25a45 Klhl21 Zkscan8 Btg2 P2ry4 Arhgef26 Aptx Armc8 Med7 Gzmk Cirsr Pmp22 Rrp1b Hdac7
Enpp3 Atp5me Bcl6b Ranbp1 Mtch1 Nifk Scamp1 Akr1c13 Dcun1d5 Fcsk Itprid2 Cds1 Kiaa0319l Chmp2a Cipc Ubqln4 Fance Dpysl5 Fdx2 Sh3bgrl2 Cmya5 Polr1d Dusp4 Cox19 Dkc1
Pcyt1a St7l Bst2 Pptc7 Lhfpl7 Nup155 Rplp0 Sec14l2 Sardh Meiob Pitpnm1 Plek2 Pc Hectd1 Rbm34 Proca1 Tnfsf12 Ankrd37 Paip2b Map7 Wdfy3 Hcfc2 Arvcf Mgme1 Tenm4
Ddias Mrps2 St6galnac4 Zfp467 Kiaa0825 Cfap20 Tmem160 Arf4 Tbc1d20 Rpl24 Fundc2 Zdhhc12 Rps29 Slc4a7 Rps6ka1 Paqr7 Stxbp2 Agbl3 Slc16a14 Etf1 Ttll13 Pitrm1 Anp32a Bbs2 Psma3
Znhit2 Rps7 Specc1l Rab2b Chst8 Alpk1 Ccdc43 Ndufs1 Mlh1 Drap1 Tmtc4 Bcl2l13 Depp1 Map3k13 Zc3h13 Zgpat Inpp5k Cpeb2 Prkcd Ypel2 Ero1b Acsm1 Ano6 Zfp422 Man1b1
Vac14 Echdc1 Spryd7 Xpr1 Eif1 Med28 Rufy4 Tbcc Greb1l Mogat3 Lypla1 Lamtor1 Ppp2r5b Cyp7b1 Plod1 Tmt1a Apcs Tbc1d8b Maoa Heatr3 Ssbp3 Cbr4 Cbfa2t3 Cyct Timm13
Ell3 Cmtr2 Pxdc1 Nudc Cnn2 Larp7 Tvp23a Sinhcaf Mcrip2 Serpina3l Mllt11 Slc37a1 Pex7 Nkiras2 Uchl5 Apoh Ivns1abp Nedd4l Mms19 Cox15 Npnt Cys1 Hadh Plekhm3 Bcan
Haus8 Sfi1 Trim25 Gga2 Chchd5 Sys1 Fam149a Col4a5 Atox1 Nup43 Phf7 Arpc2 Tmem185b Ubr2 Bzw2 Ube2n Sh3bgrl3 Ddx21 Liat1 Cdon Gtpbp1 Cbx6 Mycl Ccdc13 Vps35l
Uqcrc1 Asb13 Dhx40 Zfp764l1 Thoc2 Tbcd Bcl2l1 Osbp2 Fam204a Nr2f1 Ip6k2 Nuak1 Sh3bp4 Evi5l Htra1 Tcaim Armc7 Pip5k1a C10h17orf107 Fam76b Zfp462 Jade2 Sfxn5 Bloc1s5 Caskin2
Mrps30 Xpnpep2 Arhgef39 Golt1a Gdi1 Wdtc1 Thnsl2 Pias2 Map2k6 Bcl2l12 Ttc4 Tbrg4 Nrm Galnt1 Cdc42bpa Polr1b Baiap2l2 Lto1 Hspa1l Dnhd1 Babam2 Prpf18 Kbtbd6 Gpatch1 Srm
Ar Plg Cldn14 Fam161b Unc50 Stk36 Prokr1 Desi1 Ska1 Rapgef2 Uvssa C11h3orf52 Chic2 Ttc9 Naa50 Aspg Zdhhc8 Tep1 Por Atl2 Arx Numbl Fignl1 Fam168a Bet1l
Inppl1 Ly6i Xrcc2 Mgam Grm3 Pkd1 Kif2a Dnajc6 Derl2 Zmynd10 Rxra Efnb1 Angptl4 Fancb Hmgcl Arl4d Lamtor5 Slc66a2 Ostf1 St13 Rnaseh1 Brk1 Susd3 Ccdc126 Apon
Smarcd2 Timm44 Arhgef19 Abl2 Tpd52 Chtf18 Psme4 Crip2 Ap5b1 Lifr Ier5l Prkab2 Asb4 Rps23 Thbd Acad8 Aldh7a1 Golm2 Foxa3 Arpc5 Nop10 Macrod1 Slc7a15 Isoc2a Pafah1b1
Hnf1a Ube2e3 Tspan33 Ptms C8h3orf62 Abcd4 C5h1orf174 Inpp5b Ppt2 Rplp1 Rnf115 Hist1h1d Tmem64 Tmem8b Cuta Gadd45gip1 Usp14 Leprotl1 Fosb Usp47 Itga2b Vamp1 Erich5 Tent5a Sez6l2
Mylk Adnp Pemt Wbp1l Mep1a Sharpin Sh3tc2 Prr3 Tyw3 Fam8a1 Igfbp2 C1qbp Pdgfb 2810025M15Rikl Sacm1l Rorb Ebp Wfs1 Nop2 Slc7a8 Fancm Slc30a6 Arsl Bbox1 S100a10
Sord Cdcp1 Snrpa1 Mybpc2 Uqcc6 Lamb2 N4bp2l2 Golim4 Aak1 Mtarc2 Mettl2a Ccdc92 Cdkn2aip Angptl7 Sdcbp Tymp Hgh1 Tef Ndufb2 Txndc15 Calml4 Wrap53 Asph Pcid2 Cpsf7
Eif3b Bcap29 Psmc3 Atp9b Acadvl Dnajc10 Cers6 Kdm5d Ndrg1 Nup93 Higd1a Abcb4 Gtpbp4 Treh Zfp787 Psma6 Acer2 Klkb1 Zfp64 Tnfaip1 Spred3 Zer1 Rnps1 Slc25a48 Smcr8
Pdcd2 Csrp2 Atp5f1d Birc5 Sec23a Nelfe Gripap1 Acap3 Hsph1 Tnks Setd1a Shb Nup42 Hexim1 Zfp394 Ercc8 Anxa5 Ift88 Cyc1 Fezf1 Tmem222 Rps21 Phax Tmem208 Dip2b
Med4 Rab21 Fgf11 Usp16 Clp1 Etnk1 Mphosph10 Mtg1 Ccdc81 Dynlt2 Ehd1 Riok1 E2f4 Mipep Bphl Copg1 Ube2g1 Klhl10 Dnai1 Crp Mavs Itga3 Senp2 Disc1 Abhd3
Smdt1 Rnf34 Rpgrip1l Kdm5a Itpr1 Rreb1 Galns Stag1 Scn1b Tmem39a Rrp1 Sh3rf1 Grb2 Reep3 Cenpi Nedd9 Hectd2 Tmem181 Ctsh Flvcr1 Tmed7 Kif18b Hdac1 Tti2 Rab39a
Map3k2 Zmynd12 Epha4 Dgcr2 Vps51 Yae1 Lmf1 Sri Uchl3 Tubb6 Bco1 Snrnp35 Meig1 Spcs1 Creld2 Hjv Tob2 Ndufa13 Zc3h15 Gnl1 Catsper4 Chordc1 Adam11 Hbs1l Qtgal
Ptrhd1 Lias Cnot4 Myo9b Ubr3 Tmem53 Uqcrc2 Tgfb1 Ankrd23 Pcdhga8 Fads6 Nck1 Mecr Ate1 Ccdc159 Trim39 Zxdc Orc4 Mtfmt Itga7 Stbd1 Flt3lg Apof Stxbp3 Psmb3
Rfx2 Arfgef2 Eno3 Pmel Coxfa4 Arhgap39 Eps15l1 Fabp5 Znrf2 As3mt Hycc1 Morn2 Adam17 Skp1 Zc3h3 Zfp217 G3bp2 Osgep Casd1 Elavl1 Mms22l Fam219b Zfp579 Faap100 Fgd6
Cldn1 Hemk1 Prr15 Echdc3 Arl6ip6 Trub2 Tssk6 Madd Ncbp1 Btd Mras Myh14 Dus3l Fa2h Gda Idh3a Hgf Tmem38b Slc38a12 Gnas Rcc1 Sarm1 Cpt1a Pef1 Tigar
Psmb1 Rbm15b Nsmaf Stx18 Tmem158 Fbxl19 Cinp Cops5 St3gal4 Bcl7c Slc25a25 Kap Dctn3 Sec61g Rps27a Rbmx2 Taf1c Rhbdf1 Clk2 Jarid2 Acap2 Zfp382 Fpgt Atad5 Sec22b
Wdr70 Ankle1 Gnao1 Rtn4r Brf2 Dcph1 Cyb5a Impdh1 Actr8 Ptch1 Nynrin Mns1 Gucy2c Esf1 Mrpl49 Agpat5 Iffo2 Kif5b Lpgat1 Tppp3 Wtap Trappc2l Slc2a13 Ndufa7 Spag7
Abca1 Dnajb4 Per3 Rps19bp1 Vma22 Cct7 Sh3bgrl Ppcs Gpalpp1 Fkbp9 Eif3g Pfdn2 Yars1 Mafk Ntn1 Ccdc33 Nrip3 Cacybp Plin3 Mettl15 Emc7 Hnrnph3 Snapc1 Tcea2 Vdac2
Rmc1 Brf1 Zmym4 Khsrp Msl2 Adm2 Rps8 Pim3 Cyp2d4 Atp5f1c Rbm14 Xtbd1 Abcb8 Lrriq3 Nedd4 Mk1 Kics2 Tmem242 Mypop Desi2 Pias3 Mrpl22 Igf2bp1 Utp4 Slc9a3
Hus1 Nfxl1 Dcp1b Pcgf5 Fabp1 Brip1 Saysd1 Slc35g1 Urod Ift140 H2bc14 Pim2 Micall1 Sap30bp Lrrc8c Pofut1 Lyrm7 Jpt2 Ip6k1 Taf9 Lrrc41 Gadd45g Pop7 Sorcs2 Anapc10
C17h6orf52 Ddx19b Rell1 Snx5 Cyb5b Slc16a2 Fos Exosc3 Cdc42 Irf2bp2 Eif3e Slc4a11 Stx3 Ube2v2 Otud7b Snap47 Prep Pigx Ssx2ip Gstm7 Il1rap Skic2 Pla2g6 Mrpl51 Tmem256
Sqstm1 Tspan31 Wdr48 Ptdss2 Tcf7 Csprs Stk25 Ahctf1 Ppp1r21 Vamp3 Set Ss18l1 B3galnt2 Wfdc3 Fth1 Dnaaf19 Chac2 Dqx1 Ppp1r18 Pck2 Ranbp6 Sec63 Pomk Pip5k1c Eci1
Ptprn2 Ptch2 Bbs5 Dtwd2 Serp1 Smc4 Odf2 Rasl11a Stk26 Ceacam1 Cgn Cfap184 Csf1 Ccdc9b Asf1a Yy1 Erg28 Mrpl21 Rab14 Hmgn3 Myl9 Tbx15 Pom121 Pparg Slc37a3
Slc25a37 Arid1b Pdss2 Zbtb39 Spats2l Sowahc Tnfrsf9 Scrib Nwd2 Orai3 Ctdspl2 Hsd17b11 Uqcr11 Cabp2 Pdgfa Dennd1b Pex16 Trit1 Ubqln1 Cpb2 Pias1 Aup1 Lrif1 Snta1 Rpl7
Adra2b Ccl27 Fam177a1 Trim71 Stk3 Kpna2 Gbe1 Stk39 Map9 Zfand3 Usp18 Josd1 Prmt9 Gan Leap2 C8h11orf71 Afp Mkrn3 Tubgcp6 Lars1 Mcm2 Plxna2 Nmd3 Fam221b C4a
Hmg20a Insr Smg9 Mdh1b Tonsl Cdc42se2-ps1 Grid2ip Acox1 Hnrnpll Slc44a1 Arcn1 Zfp526 Sav1 Hsd17b7 Cndp2 Ppp1cb Gcfc2 Ciao2a Hira Ubn2 Apip Paqr9 Prepl Ints6 Cic
Prr14l Gsto2 Msrb3 Orc3 Rasa3 Stmn2 Cdv3 Sowaha Adh5 Zfp280d Znf740 Slc16a13 Coa5 Vav2 Ubr7 Pebp1 Oscp1 Rxrg Gipc3 Letm2 Srebf2 Fbxw2 Erbb2 Snx19 Arpp19
Xrcc4 Dnajc16 Relch Mto1 Abca3 Stpg1 Clic4 Dmac2 Meis1 Arrdc1 Clcn3 Cblb Wdr5b Samm50 Vps18 Rnf6 Prelp Fam53a Etv4 Hvcn1 Galnt14 Yipf3 Pon2 Aamp Pip4p1
Abhd14a Sf3b1 Naga Rnd2 Cog8 Ppp1r3g Gjb2 Yju2b Tmed5 Crb3 Pcbp2 Thrap3 Lmtk2 Slc36a4 Ndufaf7 Dpy30 Dnase1l1 Ctf1 Mink1 Zfhx4 Tmlhe Cyp3a9 Ing2 Cap1 Cdc20
Klk15 Cblc Ass1 Ndel1 Arhgef16 Grtp1 Sirt6 Prr7 Cited1 Osbpl5 Aldob Fscn3 Polr3f Max Etfb Mpc1 Fgfr1 Zc3hav1 Ruvbl2 Rab4b Dnajc11 Ptges3 Dio1 Aldh8a1 Arhgap19
